Organism: Danio rerio
Source: Gene Ontology annotations
Aspect: molecular function
Evidence codes: IBA biological aspect of ancestor; IEA electronic annotation

Genes annotated directly (1):
- hyi: enables, IEA; IBA

GO term: hydroxypyruvate isomerase activity
Catalysis of the reaction: 3-hydroxypyruvate = 2-hydroxy-3-oxopropanoate.
Identifier: GO:0008903
Parent terms: is a intramolecular oxidoreductase activity, interconverting aldoses and ketoses
